intracellular membraneless organelle
Mus musculus, Gene Ontology annotations

Organized structure of distinctive morphology and function, not bounded by a lipid bilayer membrane and occurring within the cell. Includes ribosomes, the cytoskeleton and chromosomes.

Identifier: GO:0043232
Synonyms: intracellular non-membrane-bounded organelle; intracellular non-membrane-enclosed organelle
Parent terms: is a membraneless organelle; is a intracellular organelle
Child terms with annotated genes: kinetochore (159); chromosome (1480); nucleolus (2346); lipid droplet (121); centriole (197); aster (12); spindle (456); ribosome (345); cytoskeleton (2665); chromocenter (17); nuclear body (1000); mitochondrial cloud (1); proteasome storage granule (2); ribonucleoprotein granule (816); mitochondrial nucleoid (51); contractile muscle fiber (268); deuterosome (6); synaptic ribbon (3); postsynaptic specialization, intracellular component (67); dynein axonemal particle (20); cytoplasmic lattice (5)
Aspect: cellular component
Further genes annotated only to more specific terms: 6998
Evidence codes: IDA direct assay; ISS sequence or structural similarity

Genes annotated directly (5):
- Fxr1 (FMR1 autosomal homolog 1): is active in, IDA PMID:35951695
- Sqstm1 (sequestosome 1): is active in, IDA PMID:33397898; ISS
- Wnk1 (WNK lysine deficient protein kinase 1): is active in, ISS
- Zar1 (zygote arrest 1): is active in, IDA PMID:31598710; IDA PMID:36264786
- Zar1l (zygote arrest 1-like): is active in, IDA PMID:31598710
